Organism: Homo sapiens
Source: Harmonizome dataset HMDB Metabolites of Enzymes
Set type: metabolite
Association: protein-metabolite associations by manual literature curation
Measurement: association by literature curation

Genes (77):
- SGMS1 (sphingomyelin synthase 1)
- PLD1 (phospholipase D1)
- PLA2G2C (phospholipase A2 group IIC)
- PLSCR4 (phospholipid scramblase 4)
- PEMT (phosphatidylethanolamine N-methyltransferase)
- LYPLA1 (lysophospholipase 1)
- PLA2G4F (phospholipase A2 group IVF)
- PLA2G4A (phospholipase A2 group IVA)
- PLA2G2A (phospholipase A2 group IIA)
- ATP8B2 (ATPase phospholipid transporting 8B2)
- LPCAT2 (lysophosphatidylcholine acyltransferase 2)
- PLA2G4E (phospholipase A2 group IVE)
- PITPNB (phosphatidylinositol transfer protein beta)
- PLA2G12B (phospholipase A2 group XIIB)
- CEPT1 (choline/ethanolamine phosphotransferase 1)
- ATP11B (ATPase phospholipid transporting 11B (putative))
- ARFGAP1 (ARF GTPase activating protein 1)
- PLA2G3 (phospholipase A2 group III)
- LYPLA2 (lysophospholipase 2)
- MOGAT2 (monoacylglycerol O-acyltransferase 2)
- PLD3 (phospholipase D family member 3)
- ATP8B3 (ATPase phospholipid transporting 8B3)
- APOA5 (apolipoprotein A5)
- PLA2G4B (phospholipase A2 group IVB)
- SCGB1A1 (secretoglobin family 1A member 1)
- PLSCR2 (phospholipid scramblase 2)
- LPCAT3 (lysophosphatidylcholine acyltransferase 3)
- CLC (Charcot-Leyden crystal galectin)
- ATP8B4 (ATPase phospholipid transporting 8B4 (putative))
- ATP10A (ATPase phospholipid transporting 10A (putative))
- PLD4 (phospholipase D family member 4)
- PEBP1 (phosphatidylethanolamine binding protein 1)
- PLD6 (phospholipase D family member 6)
- PNPLA6 (patatin like domain 6, lysophospholipase)
- PLA2G2E (phospholipase A2 group IIE)
- PLB1 (phospholipase B1)
- ATP10B (ATPase phospholipid transporting 10B (putative))
- PLA2G10 (phospholipase A2 group X)
- PLSCR5 (phospholipid scramblase family member 5)
- ATP10D (ATPase phospholipid transporting 10D (putative))
- PLA2G4D (phospholipase A2 group IVD)
- PCTP (phosphatidylcholine transfer protein)
- PITPNM2 (phosphatidylinositol transfer protein membrane associated 2)
- PLA2G2D (phospholipase A2 group IID)
- PCYT1B (phosphate cytidylyltransferase 1B, choline)
- PLA2G15 (phospholipase A2 group XV)
- SGMS2 (sphingomyelin synthase 2)
- PLA2G12A (phospholipase A2 group XIIA)
- PLD2 (phospholipase D2)
- PITPNM3 (PITPNM family member 3)
- ATP11C (ATPase phospholipid transporting 11C (ATP11C blood group))
- ATP8A2 (ATPase phospholipid transporting 8A2)
- ATP11A (ATPase phospholipid transporting 11A)
- ABCB4 (ATP binding cassette subfamily B member 4)
- ATP8A1 (ATPase phospholipid transporting 8A1)
- CHKA (choline kinase alpha)
- PLA2G5 (phospholipase A2 group V)
- PITPNM1 (phosphatidylinositol transfer protein membrane associated 1)
- PLA2G2F (phospholipase A2 group IIF)
- LCAT (lecithin-cholesterol acyltransferase)
- PLSCR1 (phospholipid scramblase 1)
- ATP8B1 (ATPase phospholipid transporting 8B1)
- PITPNA (phosphatidylinositol transfer protein alpha)
- PEBP4 (phosphatidylethanolamine binding protein 4)
- PLA2G1B (phospholipase A2 group IB)
- LPCAT1 (lysophosphatidylcholine acyltransferase 1)
- PLTP (phospholipid transfer protein)
- PTDSS1 (phosphatidylserine synthase 1)
- PLA2G6 (phospholipase A2 group VI)
- LRAT (lecithin retinol acyltransferase)
- PCYT1A (phosphate cytidylyltransferase 1A, choline)
- BDH1 (3-hydroxybutyrate dehydrogenase 1)
- ATP9A (ATPase phospholipid transporting 9A)
- PLA2G4C (phospholipase A2 group IVC)
- PLCD3 (phospholipase C delta 3)
- PLSCR3 (phospholipid scramblase 3)
- CHPT1 (choline phosphotransferase 1)

Set: PC(18:1(11Z)/22:4(7Z,10Z,13Z,16Z))
Link: http://www.hmdb.ca/metabolites/HMDB08087
